# Neoplasms, Experimental

Organism: Homo sapiens
Source: Comparative Toxicogenomics Database

Marker or mechanism genes (72):
- F2R (coagulation factor II thrombin receptor): PMID 17374729
- ENO2 (enolase 2): PMID 22613180
- ISG15 (ISG15 ubiquitin like modifier): PMID 35506701
- NRAS (NRAS proto-oncogene, GTPase): PMID 9205081
- TOB1 (transducer of ERBB2, 1): PMID 12756225
- HDAC6 (histone deacetylase 6): PMID 34524571
- MIR369 (microRNA 369): PMID 28030816
- STIM1 (stromal interaction molecule 1): PMID 27863410
- BSG (basigin (Ok blood group)): PMID 21165561
- CCND1 (cyclin D1): PMID 20932960
- IGF2BP1 (insulin like growth factor 2 mRNA binding protein 1): PMID 37246217
- CTNNB1 (catenin beta 1): PMID 35066776
- MIR376B (microRNA 376b): PMID 28030816
- PAK1 (p21 (RAC1) activated kinase 1): PMID 35066776
- AXL (AXL receptor tyrosine kinase): PMID 26206560
- MAPK7 (mitogen-activated protein kinase 7): PMID 29507229
- TXN (thioredoxin): PMID 28574600
- CCR5 (C-C motif chemokine receptor 5): PMID 35072892
- CDK4 (cyclin dependent kinase 4): PMID 20932960
- POLR1H (RNA polymerase I subunit H): PMID 16609701
- BCR (BCR activator of RhoGEF and GTPase): PMID 19878872
- PRNP (prion protein (Kanno blood group)): PMID 21265952
- ERGIC3 (ERGIC and golgi 3): PMID 27588471
- MIR431 (microRNA 431): PMID 28030816
- MIR495 (microRNA 495): PMID 28030816
- MIR654 (microRNA 654): PMID 28030816
- PIP5K1A (phosphatidylinositol-4-phosphate 5-kinase type 1 alpha): PMID 34755307
- LINC01089 (long independently transcribed non-coding RNA 1089): PMID 34561789
- TP53 (tumor protein p53): PMID 12756225, 27137931
- MIR300 (microRNA 300): PMID 28030816
- RASAL2 (RAS protein activator like 2): PMID 34826200
- MIR433 (microRNA 433): PMID 28030816
- VEGFA (vascular endothelial growth factor A): PMID 20376344, 20932960, 28574600
- MIR485 (microRNA 485): PMID 28030816
- POU5F1 (POU class 5 homeobox 1): PMID 35506701
- RB1 (RB transcriptional corepressor 1): PMID 27137931
- HRAS (HRas proto-oncogene, GTPase): PMID 11552296, 26558449, 3433577
- LINC00852 (long independently transcribed non-coding RNA 852): PMID 35088190
- HIF1A (hypoxia inducible factor 1 subunit alpha): PMID 28574600
- ABL1 (ABL proto-oncogene 1, non-receptor tyrosine kinase): PMID 19878872
- TRP63: PMID 25739959
- LINC00115 (long independently transcribed non-coding RNA 115): PMID 34643030
- MIR376A: PMID 28030816
- KIF11 (kinesin family member 11): PMID 17974955
- ESRRA (estrogen related receptor alpha): PMID 34524571
- ARL6IP5 (ARF like GTPase 6 interacting protein 5): PMID 29545876
- ERBB2 (erb-b2 receptor tyrosine kinase 2): PMID 14612517
- MIR758 (microRNA 758): PMID 28030816
- USP39 (ubiquitin specific peptidase 39): PMID 34822033
- BRAF (B-Raf proto-oncogene, serine/threonine kinase): PMID 28030816
- MIR337 (microRNA 337): PMID 28030816
- RELA (RELA proto-oncogene, NF-kB subunit): PMID 20932960
- MIR382 (microRNA 382): PMID 28030816
- CDH1 (cadherin 1): PMID 27224422
- MIR770 (microRNA 770): PMID 28030816
- HRH2 (histamine receptor H2): PMID 6224980
- MIR323A (microRNA 323a): PMID 28030816
- STAT3 (signal transducer and activator of transcription 3): PMID 29507229
- MIR379 (microRNA 379): PMID 28030816
- NQO1 (NAD(P)H quinone dehydrogenase 1): PMID 21034357, 9496914
- MIR381 (microRNA 381): PMID 28030816
- KRAS (KRas proto-oncogene, GTPase): PMID 10813127, 21311774, 25851810, 26390243, 9205081
- MIR370 (microRNA 370): PMID 28030816
- URI1 (URI1 prefoldin like chaperone): PMID 21397856
- MYCN (MYCN proto-oncogene, bHLH transcription factor): PMID 37246217
- GREP1 (glycine rich extracellular protein 1): PMID 34652879
- MIR487B (microRNA 487b): PMID 28030816
- ARNT (aryl hydrocarbon receptor nuclear translocator): PMID 9496914
- PCNA (proliferating cell nuclear antigen): PMID 20932960
- AHR (aryl hydrocarbon receptor): PMID 9496914
- TRIM47 (tripartite motif containing 47): PMID 31981573
- MIR1193 (microRNA 1193): PMID 28030816

Therapeutic target genes (22):
- HGF (hepatocyte growth factor): PMID 21273587
- MIR34B (microRNA 34b): PMID 22113133
- VEGFA (vascular endothelial growth factor A): PMID 20376344, 20932960, 28574600
- PUF60 (poly(U) binding splicing factor 60): PMID 21435101
- LECT2 (leukocyte cell derived chemotaxin 2): PMID 30453282
- MIR506 (microRNA 506): PMID 21726609
- NQO1 (NAD(P)H quinone dehydrogenase 1): PMID 21034357, 9496914
- IL12B (interleukin 12B): PMID 17332360
- IFNA: PMID 1674182, 2297754
- PARG (poly(ADP-ribose) glycohydrolase): PMID 33044785
- AOC4P (amine oxidase copper containing 4, pseudogene): PMID 32325081
- IFNB1 (interferon beta 1): PMID 2297754
- IL12A (interleukin 12A): PMID 17332360
- MIR497 (microRNA 497): PMID 35066776
- IFNG (interferon gamma): PMID 15711825
- IL2 (interleukin 2): PMID 1949363, 22306178, 3495671
- SPP1 (secreted phosphoprotein 1): PMID 21852811
- MIR143 (microRNA 143): PMID 28736328, 31152816
- TNFSF10 (TNF superfamily member 10): PMID 17767197, 24345465, 28467689
- MAPK15 (mitogen-activated protein kinase 15): PMID 36425765
- SPARC (secreted protein acidic and cysteine rich): PMID 20164124
- TNF (tumor necrosis factor): PMID 12627504, 1674182, 3361654

Identifier: MESH:D009374
